Organism: Saccharomyces cerevisiae
Source: YeastEnrichr library PPI Hubs BioGRID 2018
Set type: interaction partners of the named gene

Genes (86):
NAB2 TOR1 DHH1 TOR2 TOM1 ATG13 SSN8 VPS34 BFR1 SPO7 DSN1 BCY1 ARK1 ESA1 CBR1 PUF3 MCK1 NFI1 BOI1 HSP104 LCB2 PRK1 SEC24 CMR1 URN1
BEM2 MDM34 AIM4 ANP1 PMR1 FLC2 ESP1 UBC SPC1 ERO1 SEC13 ISW1 ERV41 PMP1 YAK1 ATG27 RPN1 SEC7 SEC62 VPS15 RSP5 PUF2 TIF4631 VPS30 HOG1
GIS2 PTP1 TRS20 PSG1 BOI2 KIN3 BET3 SBP1 HHT2 LSM1 ATG1 SEC23 ATG23 ATG9 RPN11 FTH1 HHT1 SAM50 MMM1 SYP1 ATG14 RHO1 ATG11 FUS3 PHB2
SCS2 CSE4 RPN10 APL1 ERP2 PAT1 ATG8 ATG2 GAP1 CLA4 KIN2

Set: FKS1
